NONMMUG013939
Mus musculus, miEAA, NPInter mature

microRNAs (15):
- mmu-miR-665-3p
- mmu-miR-186-5p
- mmu-miR-19a-3p
- mmu-miR-500-3p
- mmu-miR-433-3p
- mmu-miR-488-3p
- mmu-miR-6389
- mmu-miR-501-3p
- mmu-miR-365-3p
- mmu-miR-140-5p
- mmu-miR-290a-5p
- mmu-miR-325-3p
- mmu-miR-19b-3p
- mmu-miR-18a-5p
- mmu-miR-340-5p
